# primary coenzyme Q10 deficiency 4

Organism: Rattus norvegicus
Source: Rat Genome Database disease ontology annotations
Evidence codes: ISO sequence orthology; ISS sequence or structural similarity

A primary coenzyme Q10 deficiency that has material basis in an autosomal recessive mutation of the ADCK3 gene on chromosome 1q42.13.

Genes annotated directly (1):
- Coq8a (coenzyme Q8A): ISO from OMIM; ISO from ClinVar PMID:17576681; ISS from MouseDO

Identifier: DOID:0070241
Synonyms: autosomal recessive ataxia due to ubiquinone deficiency; autosomal recessive cerebellar ataxia type 2; autosomal recessive spinocerebellar ataxia 9; COQ10D4; COQ8A-related condition; COQ8A-RELATED DISORDERS
Parent terms: is a coenzyme Q10 deficiency disease; is a autosomal recessive cerebellar ataxia
